# orlistat

Organism: Homo sapiens
Source: DSigDB
Evidence: approved drug, ChEMBL activity

Targets (3):
- PNLIP (pancreatic lipase)
- DAGLA (diacylglycerol lipase alpha)
- DAGLB (diacylglycerol lipase beta)
